microRNA set: Foxl1
Species: Mus musculus
Database: miEAA, miRTarBase mature

microRNAs (8):
- mmu-miR-10a-5p
- mmu-miR-339-5p
- mmu-miR-665-3p
- mmu-miR-10b-5p
- mmu-miR-706
- mmu-miR-1249-3p
- mmu-miR-3082-5p
- mmu-miR-1912-3p
